Organism: Sus scrofa
Source: Gene Ontology annotations
Aspect: molecular function
Evidence codes: IBA biological aspect of ancestor; IEA electronic annotation

Genes annotated directly (1):
- MVK: enables, IEA; IBA

GO term: mevalonate kinase activity
Catalysis of the reaction: (R)-mevalonate + ATP = (R)-5-phosphomevalonate + ADP + 2 H+.
Identifier: GO:0004496
Parent terms: is a kinase activity; is a phosphotransferase activity, alcohol group as acceptor
